# TG(18:1(9Z)/18:1(11Z)/20:4(5Z,8Z,11Z,14Z))

Organism: Homo sapiens
Source: Harmonizome dataset HMDB Metabolites of Enzymes
Set type: metabolite
Association: protein-metabolite associations by manual literature curation
Measurement: association by literature curation

Genes (34):
- APOA1 (apolipoprotein A1)
- APOA4 (apolipoprotein A4)
- APOA5 (apolipoprotein A5)
- APOB (apolipoprotein B)
- APOC3 (apolipoprotein C3)
- APOE (apolipoprotein E)
- CD36 (CD36 molecule (CD36 blood group))
- CEL (carboxyl ester lipase)
- CES1 (carboxylesterase 1)
- CETP (cholesteryl ester transfer protein)
- CPT1A (carnitine palmitoyltransferase 1A)
- CPT1B (carnitine palmitoyltransferase 1B)
- CPT2 (carnitine palmitoyltransferase 2)
- DGAT1 (diacylglycerol O-acyltransferase 1)
- DGAT2 (diacylglycerol O-acyltransferase 2)
- LIPA (lipase A, lysosomal acid type)
- LIPC (lipase C, hepatic type)
- LIPE (lipase E, hormone sensitive type)
- LIPF (lipase F, gastric type)
- LIPG (lipase G, endothelial type)
- LPL (lipoprotein lipase)
- MGLL (monoglyceride lipase)
- MOGAT1 (monoacylglycerol O-acyltransferase 1)
- MOGAT2 (monoacylglycerol O-acyltransferase 2)
- MOGAT3 (monoacylglycerol O-acyltransferase 3)
- MTTP (microsomal triglyceride transfer protein)
- P4HB (prolyl 4-hydroxylase subunit beta)
- PLB1 (phospholipase B1)
- PNLIP (pancreatic lipase)
- PNLIPRP1 (pancreatic lipase related protein 1)
- PNLIPRP2 (pancreatic lipase related protein 2 (gene/pseudogene))
- PNPLA3 (patatin like domain 3, 1-acylglycerol-3-phosphate O-acyltransferase)
- PNPLA4 (patatin like domain 4, phospholipase and triacylglycerol lipase)
- SLC27A1 (solute carrier family 27 member 1)

Link: http://www.hmdb.ca/metabolites/HMDB49890
